Organism: Homo sapiens
Source: DISEASES (Jensen lab), experiments channel; confidence from 1 to 5

Genes annotated directly: confidence 1, TIGA (23):
ABHD16A AIF1 APOM ATP6V1G2 BAG6 C6orf47 CD226 CSNK2B DDX39B GPANK1 LST1 LTA LTB LY6G5B LY6G5C MCCD1 MICB NCR3 NFKBIL1 PRRC2A RTTN SOCS6 TNF

Genes annotated directly: confidence 2, TIGA (8):
- DAGLA (diacylglycerol lipase alpha)
- FADS1 (fatty acid desaturase 1)
- FADS2 (fatty acid desaturase 2)
- FADS3 (fatty acid desaturase 3)
- FEN1 (flap structure-specific endonuclease 1)
- MYRF (myelin regulatory factor)
- RAB3IL1 (RAB3A interacting protein like 1)
- TMEM258 (transmembrane protein 258)

Term: laryngeal squamous cell carcinoma
A laryngeal carcinoma that has material basis in squamous cells.
Identifier: DOID:2876
Synonyms: epidermoid carcinoma of the larynx; squamous cell carcinoma of larynx
Parent terms: is a squamous cell carcinoma; is a laryngeal carcinoma
